Organism: Mus musculus (genes given as human orthologs)
Source: Harmonizome dataset ChEA Transcription Factor Binding Site Profiles
Set type: transcription factor binding site profile
Association: gene-transcription factor binding site profile associations from low-throughput or high-throughput transcription factor functional studies
Measurement: association by data aggregation

Genes (1702):
AASDHPPT, ABCB8, ABCD4, ABCF2, ABHD11, ABHD17A, ABI2, ABT1, ABTB1, ABTB2, ACADL, ACBD3, ACBD5, ACBD6, ACLY, ACOT1, ACOT4, ACP6, ACSL3, ACSS2, ACTR10, ACTR3, ADAM17, ADAR, ADAT1,
ADO, AFG2A, AGBL5, AHSG, AIRIM, AJUBA, AKIRIN1, AKIRIN2, AKR1E2, ALDH18A1, ALDH7A1, ALG14, ALG8, ALG9, ALOXE3, ALS2, AMD1, ANAPC1, ANGEL2, ANKRD13A, ANKRD49, ANKRD52, ANKRD54, ANP32E, ANXA7,
AP1B1, AP1G1, AP1M1, AP1M2, AP2A2, AP2B1, AP3M1, AP3M2, AP3S1, AP4S1, AP5M1, APC, APH1A, APLF, APMAP, AQP9, AQR, ARAF, ARF4, ARHGAP10, ARHGAP11A, ARHGAP12, ARHGAP15, ARHGAP17, ARHGAP18,
ARHGAP28, ARHGAP4, ARHGEF3, ARID3B, ARID5A, ARID5B, ARIH1, ARIH2, ARL2, ARL4A, ARL6, ARL6IP5, ARMC8, ARNT, ARRDC3, ARSK, AS3MT, ASCC1, ASF1A, ASF1B, ASIC1, ASIC5, ASIP, ASL, ASPM,
ASTE1, ASTL, ASXL2, ATAD1, ATAD3A, ATF1, ATF4, ATF7, ATG101, ATG16L1, ATG2B, ATG4B, ATOSB, ATP11B, ATP2C1, ATP5F1B, ATP5IF1, ATP5MC1, ATP5MF, ATP5MG, ATP6V0A1, ATP6V0D1, ATP6V1A, ATP6V1H, ATPSCKMT,
ATRX, ATXN1, B3GNT5, B4GALNT1, BABAM2, BAZ2B, BBS2, BBX, BCAS2, BCL10, BCL7A, BCLAF1, BET1, BET1L, BID, BLCAP, BLM, BLOC1S4, BLTP2, BLVRA, BLZF1, BMP2K, BNIP2, BOLA1, BOP1,
BORA, BPIFC, BRD9, BRF2, BRMS1L, BRPF1, BSDC1, BTF3L4, BUB1, BZW1, BZW2, C12orf57, C14orf119, C15orf40, C19orf44, C22orf23, C2orf42, C4orf33, C5orf34, C8orf33, CAB39, CAB39L, CABP1, CAD, CALR,
CALU, CAPN7, CAPNS1, CAPZB, CASP9, CATSPER2, CBFA2T3, CBR4, CCDC127, CCDC14, CCDC174, CCDC177, CCDC181, CCDC22, CCDC25, CCDC32, CCDC77, CCDC88C, CCDC97, CCND2, CCNDBP1, CCNE2, CCNG1, CCNG2, CCNL1,
CCP110, CCPG1, CCR1, CCT3, CCT8, CD164, CD34, CD53, CD68, CD69, CDC25A, CDC26, CDC34, CDC45, CDC5L, CDC6, CDCA2, CDK11B, CDK19, CDK2AP2, CDK4, CDK5RAP2, CDK5RAP3, CDK7, CDK8,
CDKAL1, CDKN2AIP, CDKN2C, CDNF, CDR2, CEBPD, CEBPE, CEBPZ, CEMIP2, CENATAC, CENPA, CENPC, CENPP, CEP128, CEP41, CEP57, CEP57L1, CEP85, CEP95, CEP97, CERS2, CERS6, CERT1, CFP, CGGBP1,
CHCHD3, CHCHD5, CHCHD6, CHD4, CHEK1, CHEK2, CHKB, CHM, CHMP7, CIAO2A, CIPC, CIRBP, CITED2, CIZ1, CKAP2, CKAP2L, CKLF, CKS2, CLCN3, CLCN7, CLDN12, CLEC4D, CLEC4E, CLEC6A, CLEC9A,
CLK3, CLK4, CLN3, CLPB, CLPP, CLPTM1, CLSPN, CLTA, CLTC, CMAHP, CMPK1, CMTM8, CNBP, CNIH1, CNKSR3, CNOT2, CNOT6L, CNOT7, CNPPD1, CNPY2, CNRIP1, CNST, COA3, COA7, COG3,
COMMD1, COMMD5, COPG2, COPS5, COPS6, COPZ1, COQ3, COQ7, COQ9, CORO7, COX20, COX5B, COX6A1, COX7A1, COX7A2, COX7B, COXFA4, CPA3, CPD, CPNE3, CPSF3, CPSF6, CR1L, CREG1, CRK,
CRLF3, CRLS1, CROT, CRTC3, CRYBA4, CRYZL1, CS, CSF2RBP1, CSGALNACT1, CSK, CSNK1A1, CSNK1D, CSNK1G1, CSNK1G2, CTDSP1, CTSE, CUEDC2, CUL2, CUL4B, CWF19L2, CXorf65, CYB5A, CYTH2, CYTIP, DAG1,
DAP3, DBP, DCAF1, DCAF11, DCAF12, DCAF17, DCAF7, DCPH1, DCPS, DCTN6, DCTPP1, DCUN1D1, DCUN1D3, DCUN1D5, DDX18, DDX24, DDX39A, DDX39B, DDX3Y, DDX42, DDX54, DDX56, DDX6, DENND4A, DEPDC1B,
DEPP1, DEPTOR, DERL1, DESI1, DGUOK, DHODH, DHRS3, DHRS7B, DHX15, DHX16, DHX29, DHX33, DHX34, DHX36, DHX38, DHX8, DIMT1, DLGAP5, DLX2, DMAC1, DMKN, DNAAF10, DNAJA1, DNAJA3, DNAJB12,
DNAJB4, DNAJB7, DNAJC1, DNAJC10, DNAJC5, DNER, DNTTIP1, DOCK8, DOP1B, DPAGT1, DPF2, DPH5, DPY19L1, DRC3, DRC9, DSTN, DTL, DTYMK, DUS3L, DUS4L, DUSP23, DUSP6, DYNLRB1, DYNLT5, DYRK3,
E2F4, E4F1, EAF1, EAPP, EBP, ECE2, ECH1, ECHDC1, ECHS1, ECI2, ECPAS, EDEM2, EDRF1, EEF1AKMT1, EEF1G, EGLN2, EGR2, EIF1AY, EIF2A, EIF2AK3, EIF2B2, EIF3D, EIF3F, EIF3H, EIF4EBP2,
EIF4ENIF1, ELAC2, ELF3, ELK1, ELOC, ELOVL4, EMC4, ENKD1, ENSA, ENTPD5, EPC1, ERAL1, ERBB3, ERBIN, ERC1, ERCC1, ERCC6L, ERGIC1, ERI1, ERLEC1, ESRRA, ESYT1, ESYT2, ETF1, ETFRF1,
EWSR1, EXOC2, EXOC7, EXT2, F2RL2, FADS1, FAM124B, FAM161B, FAM53B, FAM53C, FAM78A, FANCA, FANCB, FANCM, FAP, FARS2, FARSA, FBL, FBP2, FBXL19, FBXL4, FBXO33, FBXO36, FBXO4, FBXO46,
FBXO5, FBXO8, FBXO9, FCGR2A, FCGR2B, FEM1A, FEN1, FERRY3, FIG4, FIMP1, FIP1L1, FKBP7, FLAD1, FLCN, FLNB, FLT3LG, FMC1, FNBP4, FRAT1, FRRS1, FSTL5, FUBP1, FUNDC1, FUT8, FXN,
FYCO1, G3BP1, GABARAP, GABARAPL2, GADD45GIP1, GALK2, GALNT1, GALT, GATA3, GATB, GBF1, GCSAM, GDF9, GDI2, GEMIN8, GEN1, GET4, GHITM, GIT2, GLIPR1, GLO1, GLUD1, GMDS, GMEB2, GMFB,
GMPR2, GNA12, GNA13, GNA14, GNAI2, GNAI3, GNAS, GNE, GNG5, GNL3, GNL3L, GNPAT, GOLPH3L, GOLT1A, GOLT1B, GOPC, GOSR1, GOT2, GP1BA, GP5, GPATCH3, GPCPD1, GPN3, GPR107, GPR108,
GPR141, GPR171, GPR19, GRB2, GRK6, GSE1, GSK3B, GSPT1, GSS, GSTCD, GSTM1, GSTT2, GTF2A1, GTF2E1, GTF2H2, GTF3C6, GTPBP1, GTPBP10, GXYLT1, GZMB, GZMH, H1-6, H2AC11, H2AC25, H2AC4,
H2AC6, H2AC8, H2BC17, H2BC21, H2BC3, H2BC4, H2BC6, H2BC8, H2BP2, H3C1, H3C10, H3C11, H3C3, H3C4, H3C7, H3C8, H4C11, H4C12, H4C14, H4C16, H4C8, H4C9, HADHB, HAVCR2, HAX1,
HBP1, HCLS1, HDAC10, HDAC2, HDGFL2, HEATR1, HELB, HES6, HEXD, HEXIM1, HHEX, HIBCH, HIGD2A, HIP1, HLA-G, HMBS, HMG20A, HMGCR, HMGN5, HMGXB3, HMMR, HNRNPA1, HNRNPA2B1, HNRNPC, HNRNPD,
HNRNPDL, HNRNPH2, HNRNPK, HNRNPL, HNRNPR, HNRNPUL1, HOMER1, HOOK3, HPS5, HS2ST1, HSD17B12, HSPA13, HSPA8, HTR1A, HUWE1, HYAL2, HYCC1, HYOU1, ICAM5, ID2, IDH1, IER3IP1, IFIT2, IFITM2, IFNGR1,
IFT172, IFT22, IFT27, IFT57, IFT80, IFTAP, IGSF3, IKZF2, IKZF5, IL2, IL2RG, IL33R, IL6, ILF3, ILKAP, IMP4, IMPA1, IMPACT, INCA1, INCENP, ING1, ING2, ING3, ING4, INTS12,
INTS2, INTS6L, INTS9, IPMK, IPPK, IRAG2, IRAK1, IREB2, IRF2BP1, ISCA1, ITFG2, ITPKC, ITSN2, IVNS1ABP, IZUMO4, JAK2, JOSD1, KAT7, KATNAL1, KATNB1, KAZALD1, KBTBD3, KCNAB3, KCND2, KCNRG,
KCTD20, KCTD7, KDM3A, KDM4A, KDM7A, KDM8, KHDC4, KIF18B, KIF22, KIF2C, KIFAP3, KLF16, KLHDC1, KLHDC3, KLHL15, KLHL23, KLHL24, KLHL6, KLRA1P, KLRC2, KMT2D, KMT5C, KPNA1, KPNA6, KPTN,
KRCC1, LAMP2, LAMTOR1, LAPTM4B, LAS1L, LAT2, LENG8, LGALS9, LILRB3, LILRB4, LIMK2, LIMS1, LIN54, LIPE, LIPT2, LMF1, LMLN, LRIF1, LRP10, LRP4, LRPAP1, LRRC23, LRRC42, LRRC57, LRRC8A,
LRRC8B, LRRFIP1, LRRK1, LRRN3, LSG1, LSM2, LSM4, LSMEM1, LST1, LTA4H, LTAP1, LTB4R, LUC7L, LUC7L2, LYN, LYSMD1, LZTFL1, MAD1L1, MAD2L1, MAD2L1BP, MAD2L2, MAGT1, MAP1S, MAP2K5, MAP2K7,
MAP3K8, MAPKBP1, MAPRE2, MARS1, MAT2A, MAT2B, MATCAP1, MATR3, MCCC1, MCM3, MCRS1, ME2, MED14, MED16, MED18, MED21, MED28, MED6, MEF2D, MEI4, MEIS1, MEMO1, METAP1D, METTL16, METTL17,
METTL3, METTL4, METTL8, MEX3C, MFAP1, MFGE8, MFSD11, MFSD6, MFSD8, MGAT2, MIB1, MICALL2, MICOS13, MIGA2, MIIP, MIMS1, MINDY3, MKLN1, MLH1, MLLT3, MORF4L2, MOSPD3, MPDU1, MPHOSPH8, MPPE1,
MPV17L, MPZL1, MR1, MRGPRX3, MRI1, MRPL1, MRPL10, MRPL18, MRPL24, MRPL28, MRPL3, MRPL33, MRPL45, MRPL52, MRPL54, MRPL55, MRPS10, MRPS16, MRPS17, MRPS21, MRPS30, MRTFA, MS4A2, MSH5, MSH6,
MSRB2, MST1R, MTDH, MTERF1, MTERF2, MTERF4, MTFR1L, MTFR2, MTHFS, MTIF2, MTMR12, MTMR4, MTMR9, MTPAP, MTRF1L, MTVR2, MXD1, MXD3, MYC, MYCBP, MYCT1, MYH9, MYL12A, MYL4, MYL6,
MYNN, MYO6, MZT2A, NAA15, NAE1, NAIP, NANP, NAT10, NATD1, NCBP1, NCKAP1L, NCLN, NCOR1, NDC80, NDEL1, NDUFA9, NDUFB3, NDUFB4, NDUFB9, NDUFS3, NDUFS7, NECAP1, NEDD4, NEDD9, NEK2,
NEK3, NEK9, NELFA, NEMF, NEU1, NEURL3, NF2, NFATC2IP, NFIL3, NFX1, NFYA, NGDN, NICN1, NIPA2, NIPAL3, NIPBL, NIT2, NKRF, NLK, NLN, NLRP10, NLRP3, NME5, NME8, NMT1,
NOCT, NONO, NOP10, NOSIP, NPC2, NPDC1, NPR1, NQO2, NR4A2, NRDC, NRF1, NRGN, NRIP1, NRM, NSA2, NSFL1C, NUB1, NUCB1, NUCKS1, NUDT13, NUDT19, NUDT21, NUF2, NUFIP2, NUP153,
NUP54, NUTF2, NXN, OASL, OAZ1, ODAD3, OGT, OIT3, OLA1, OPA1, OPA3, OPRD1, OR10G2, ORC5, ORMDL3, OS9, OSBPL8, OSBPL9, OSGEP, OSGIN2, OSTC, OSTF1, OSTM1, OTUD6B, OTX1,
OXNAD1, P2RX3, P2RY10, P2RY13, PABPC1, PAFAH1B2, PAIP2, PAK1IP1, PALS1, PAPOLG, PAQR7, PARL, PAX6, PAXIP1, PCBP1, PCCB, PCDH7, PCDHB4, PCED1A, PCF11, PCGF6, PCM1, PCMT1, PCYOX1L, PDE6D,
PDGFB, PDHB, PDK3, PDSS1, PDZD8, PEAR1, PECAM1, PEF1, PELI1, PF4, PGM1, PGM2, PHACTR4, PHETA2, PHF12, PHF5A, PHGDH, PHKB, PHLDA1, PHOSPHO2, PHPT1, PHTF1, PHTF2, PHYH, PICALM,
PIGK, PIK3CG, PIKFYVE, PIM1, PIP5K1B, PITPNC1, PKIG, PKM, PLA2G15, PLA2G4A, PLA2G6, PLA2R1, PLAA, PLAUR, PLEC, PLEKHB1, PLEKHB2, PLEKHG3, PLEKHM1, PLEKHO1, PLGRKT, PLK4, PLRG1, PLSCR2, PLXNA2,
PMM2, PMS2, PMVK, PNN, PNRC1, POC1A, POC1B, POC5, POGZ, POLA2, POLD4, POLDIP3, POLE2, POLG2, POLQ, POLR1A, POLR2A, POLR2F, POM121, POP4, POP5, POU2F1, PPCDC, PPID, PPIE,
PPIP5K1, PPM1A, PPM1D, PPM1G, PPM1K, PPM1L, PPME1, PPP1R10, PPP1R7, PPP1R8, PPP2CA, PPP2R1A, PPP2R3C, PPP2R5C, PPT1, PPWD1, PQBP1, PRCC, PRCP, PRDM4, PRDX1, PREB, PRELID3B, PREPL, PRG1,
PRKAB2, PRKACB, PRKAR2B, PRKD2, PRMT5, PRPF18, PRPF4, PRPF40A, PRPF8, PRR11, PSD4, PSKH1, PSMA1, PSMA6, PSMB1, PSMB3, PSMB6, PSMC1, PSMD4, PSMD5, PSMD8, PSMG1, PSTK, PTBP1, PTBP3,
PTCD3, PTCH1, PTDSS1, PTEN, PTGR3, PTK2B, PTP4A1, PTPN2, PTPN22, PTPRC, PTPRJ, PTRH2, PUF60, PXMP2, PXMP4, PYM1, QARS, QTRT2, R3HDM1, RAB19, RAB21, RAB27A, RAB27B, RAB2A, RAB38,
RAB3GAP1, RAB4B, RAB6A, RAB8A, RABEPK, RACGAP1, RACK1, RAD18, RAD21, RAD23A, RAD23B, RAD51, RAD51B, RAD52, RALBP1, RAMAC, RANBP17, RANBP2, RANBP6, RANBP9, RANGAP1, RAP2C, RAPGEF5, RASA2, RBBP5,
RBM4, RBM41, RBM6, RBP2, RBPJ, RBPMS, RCBTB2, RCC2, RDH11, RDM1, RECQL, REST, REV1, REXO4, RGS1, RGS10, RGS18, RGS9, RHBDD2, RHOA, RHOB, RHOBTB3, RIC8B, RIMOC1, RIOK3,
RIOX2, RIPK1, RMND5B, RMP64, RNASE4, RNASEH2A, RNF111, RNF121, RNF135, RNF149, RNF181, RNF215, RNF38, RNF4, RNGTT, RNPS1, ROMO1, RPF2, RPGRIP1L, RPIA, RPL10, RPL13, RPL13A, RPL18A, RPL22L1,
RPL23, RPL24, RPL3, RPL32, RPL36A, RPL37A, RPL38, RPL39, RPLP1, RPN1, RPP38, RPP40, RPS12, RPS18, RPS19, RPS21, RPS26, RPS27A, RPS27L, RPS6KA5, RRAGA, RRAGC, RRAS, RRP12, RSBN1,
RSPH3, RSRC1, RTCB, RTL6, RTN4, RTRAF, RUVBL1, RWDD2A, SAMM50, SAMSN1, SARAF, SARNP, SART1, SASH3, SAXO6, SBDS, SC5D, SCAF11, SCARB2, SCD5, SCFD1, SCN11A, SCPEP1, SCRN2, SCYL2,
SDCBP, SDCCAG8, SDF2, SDR42E1, SEC14L1, SEC22A, SEC22C, SEC23A, SEC23IP, SEC24C, SEC62, SELL, SERF2, SERP1, SERPINB1, SERPINB4, SESN2, SETD4, SETD5, SF1, SF3B5, SFPQ, SFR1, SGK3, SGO1,
SH2D1B, SH3BGRL, SHKBP1, SHPRH, SIAH1, SIGLEC8, SINHCAF, SIX1, SKAP2, SLC10A3, SLC11A1, SLC12A6, SLC13A2, SLC16A1, SLC16A10, SLC16A11, SLC16A13, SLC17A4, SLC25A19, SLC25A25, SLC25A40, SLC25A44, SLC27A2, SLC2A6, SLC30A9,
SLC31A1, SLC35A5, SLC35B1, SLC37A4, SLC38A10, SLC38A12, SLC39A10, SLC39A6, SLC46A3, SLC52A3, SLC66A3, SLFN12, SLMAP, SLX4IP, SMAP1, SMARCA4, SMARCAL1, SMC1A, SMC5, SMG6, SMG7, SMIM19, SMIM3, SMNDC1, SMUG1,
SNRNP48, SNRPA, SNRPB, SNUPN, SNX10, SNX11, SNX14, SNX15, SNX6, SOCS4, SORT1, SOX4, SP1, SPAG7, SPATA24, SPN, SPNS1, SPOP, SPOPL, SPTLC2, SREBF2, SRM, SRPK2, SRPRB, SRSF5,
SS18L2, SSBP1, SSBP3, SSH2, ST3GAL4, STAP1, STARD3NL, STAT2, STAT3, STAT5B, STIM1, STK11IP, STK35, STK38, STK40, STOML2, STRAP, STUB1, STX11, SUCLG1, SUMO2, SUPT6H, SWI5, SYK, SYNCRIP,
SYNJ2, SYVN1, TADA3, TAF5, TAF8, TAFA3, TAL1, TARS1, TARS2, TASP1, TATDN2, TAX1BP1, TBC1D10B, TBC1D15, TBC1D5, TBC1D9, TBCC, TBCE, TBL1X, TBL2, TBP, TBPL1, TCEA2, TCERG1, TCF3,
TCP11L2, TDP1, TECR, TEFM, TESK2, TESMIN, TFG, TFIP11, TGFBR2, TGIF1, THAP7, THNSL1, TIMCC, TIMM10, TIMM17A, TIMM21, TIMMDC1, TIPE2, TKT, TLE3, TLE4, TLR1, TM2D2, TM9SF4, TMED1,
TMED2, TMEM101, TMEM11, TMEM123, TMEM126B, TMEM127, TMEM131L, TMEM138, TMEM143, TMEM150A, TMEM160, TMEM161A, TMEM167A, TMEM167B, TMEM201, TMEM203, TMEM209, TMEM216, TMEM218, TMEM230, TMEM260, TMEM59, TMEM62, TMEM63A, TMEM68,
TMEM69, TMEM87A, TMEM94, TMEM97, TMSB4X, TMT1A, TMTC2, TMX1, TMX2, TNFAIP1, TNFAIP3, TNFRSF12A, TNIP2, TNKS, TNPO2, TNRC6B, TOB1, TOMM40, TOMM40L, TOP2A, TOP3B, TOX4, TP53BP1, TPP1, TPP2,
TRAF3IP3, TRAF7, TRAPPC3, TRAPPC6A, TRDMT1, TRIB1, TRIM16, TRIM25, TRIM33, TRIM56, TRIP10, TRMT10C, TRNT1, TRPM7, TRPS1, TRPV2, TSC22D1, TSEN34, TSGA10, TSLIG1, TSPYL1, TTC1, TTC19, TTC21A, TTC39A,
TTC41P, TTC5, TUBA3C, TUBB, TUBB2B, TUBGCP5, TUFM, TUSC1, TUT1, TWF1, TWF2, TXLNA, TXNDC11, TXNDC9, TYK2, TYW1, TYW2, TYW3, UBALD2, UBB, UBE2H, UBE2J1, UBE2K, UBE2L3, UBE2R2,
UBE2S, UBE4A, UBL4A, UBL5, UBL7, UBR2, UBXN2A, UCP2, UFL1, UGT1A6, UQCRB, UQCRH, URM1, USF1, USF3, USP28, USP5, USPL1, UTP14A, UTP6, UTY, UXT, VAMP1, VAMP7, VBP1,
VCL, VCP, VEZT, VKORC1L1, VPS11, VPS26C, VPS33B, VPS35L, VPS45, VPS54, VSTM2L, VWA3B, WAC, WAPL, WBP1, WBP1L, WBP2, WDCP, WDFY1, WDR12, WDR13, WDR20, WDR36, WDR41, WDR45,
WDR53, WDR59, WDR83, WEE1, WIZ, WNK1, WRN, WWOX, XKR5, XRN2, YARS2, YIPF1, YJU2, YLPM1, YTHDF2, ZBED3, ZBTB18, ZBTB3, ZBTB37, ZBTB41, ZBTB45, ZBTB7A, ZC3H10, ZC3HAV1, ZC3HC1,
ZCCHC10, ZCCHC7, ZCCHC8, ZFAND2A, ZFAND6, ZFP1, ZFP62, ZKSCAN5, ZMYM1, ZMYM2, ZMYM5, ZMYND8, ZNF106, ZNF143, ZNF148, ZNF175, ZNF182, ZNF184, ZNF202, ZNF207, ZNF217, ZNF22, ZNF274, ZNF317, ZNF322,
ZNF394, ZNF436, ZNF444, ZNF445, ZNF471, ZNF473, ZNF512, ZNF521, ZNF524, ZNF565, ZNF585A, ZNF667, ZNF689, ZNF691, ZNF729, ZNF780A, ZNF787, ZNF865, ZNF91, ZNG1A, ZNHIT1, ZNHIT3, ZNRF2, ZRSR2P1, ZSCAN2,
ZWINT, ZZZ3

Gene set: HOXB4-20404135-EML-MOUSE
Study: PMID:20404135
